Relations of Homo sapiens SMC3 in MSigDB transcription factor motif sets, through Pathway Commons

SMC3 has its expression controlled by E2F1; E2F4; MAX; MAZ; MYC; RB1; TFDP1; TFDP2.